# zim-3 (C2H2-type domain-containing protein)

Organism: Caenorhabditis elegans
Source: ChIP-Atlas target genes
Method: ChIP-seq peaks within 1 kb of the transcription start site, averaged over public experiments; at most 1,000 genes are listed

Genes ranked by mean peak score (876):
frm-5.2, F39E9.14, C55C3.8, srh-246, Y51B9A.5, ugt-24, C49A9.6, T13G4.4, K08D8.6, K08D8.1, K08E7.8, Y57G11C.8, Y57G11C.1130, str-52, srbc-20, snf-7, csn-3, Y62E10A.3, C53C11.4, C26H9A.3, srv-21, ZK1053.2, Y1A5A.1, C36E8.6, clec-223,
Y62H9A.7, clec-9, trf-2, sdz-19, rgs-8.2, rgs-8.1, sre-47, srt-28, C24B9.3, Y8A9A.2, gtf-2H1, fmo-2, asp-19, Y80D4G.2, Y71A12B.12, arrd-24, Y23H5B.3, grld-1, cox-6C, C04B4.6, irld-1, srx-125, oac-12, Y105C5A.10, fbxa-75,
egas-1, unc-82, ZK1248.17, H41C03.3, F21H12.3, vps-28, B0205.9, Y43F4A.4, R12A1.3, srx-115, Y54B9A.1, Y81B9A.2, clc-23, ins-13, egg-5, etfr-1, Y61B8B.3, math-46, cnk-1, cdk-14, age-1, M01G12.10, F57G4.10, Y53F4B.7, pod-2,
W09B6.4, F28F9.3, vha-13, fbxa-36, cept-2, ins-39, Y57E12AL.2, snt-5, C17H11.4, srz-32, pck-2, spe-38, impt-1, Y52B11A.3, fshr-1, nhr-76, enu-3.1, smrd-1, ttll-9, fbxb-58, wrb-1, Y50D4A.6, clec-175, H05L14.3, srg-16,
let-607, thoc-7, algn-7, Y47H10A.4, T27A8.7, srbc-83, mca-3, him-6, clec-47, cka-2, atln-1, Y50D4C.5, F28H1.5, B0261.6, nssp-50, F23B12.4, rsp-8, F08A8.8, Y82E9BR.18, Y41E3.13, AH10.2, clec-250, H20E11.3, C17H12.6, supr-1,
srj-38, lon-8, ints-8, duo-3, dnj-28, tmem-132, C04F12.7, hrg-6, aex-6, gtnt-46, R03H10.4, F35B3.3, mrps-35, gst-10, Y51H4A.25, elk-2, F30B5.11, F21C3.6, sra-12, nhr-141, imb-3, Y40B1B.7, F58D5.2, ssl-1, cdc-73,
msp-31, cyb-2.1, Y7A5A.24, Y18H1A.4, C55A6.10, C55A6.1, fbxa-221, csp-2, Y39B6A.42, D1081.19, gst-18, gst-17, cpi-1, znf-236, W04A8.6, npp-25, C06H5.14, srx-68, srh-170, gck-3, Y73F8A.14, eif-4A3, Y45F10B.12, K09A9.6, F36H9.10,
C16B8.3, Y69A2AR.32, srh-291, ins-37, Y53F4B.26, F46F11.7, pph-5, Y17G9B.2, T25D1.3, lin-13, srbc-60, srbc-59, F46A8.11, ubc-15, srbc-3, plst-1, pha-4, nsun-2, nkcc-1, gcy-35, droe-4, che-14, Y69A2AR.16, Y52B11A.8, faxc-2,
Y105C5A.1273, W04G5.8, W04G5.16, F22H10.3, C50A2.3, pugs-10, ogdh-1, clec-174, elpc-4, ZK896.1, C26B2.7, F36H12.5, usp-48, fkb-1, F30A10.9, Y37D8A.8, W09C2.7, C04B4.1, clpr-4, clpr-3, Y46G5A.34, zipt-15, sss-1, ssp-32, srg-10,
src-1, snb-5, slr-2, nspa-8, ncam-1, msp-77, col-52, clec-104, ciao-1, Y105E8A.21, R11G10.4, K02H11.9, F53H4.6, F08G2.8, gmap-2, msp-33, gst-9, catp-1, lido-7, vps-41, nhr-247, ugt-48, nspa-5, nspa-4, mdt-8,
Y62F5A.12, cpg-9, Y67D8C.22, K09H11.11, F56B3.6, F18A11.2, spl-3, vps-45, twk-21, ttll-4, str-209, srxa-8, srw-35, srh-138, phip-1, otpl-1, mus-101, cpt-2, cpsf-1, cids-2, bbs-5, Y66H1A.5, Y55B1BR.6, Y18H1A.18, W03B1.3,
T06A10.107, F37D6.3, F13H8.8, F13H8.2, C17C3.2, C17C3.13, C08F8.9, nspa-2, msp-59, ZK354.2, Y38F2AR.12, H12D21.2, F49F1.12, F08F1.4, sre-44, rpa-2, Y41D4B.11, eel-1, smgl-2, rhgf-2, his-66, his-65, his-58, his-57, his-47,
cyp-31A2, R11A5.6, pygl-1, gst-39, ebp-3, ebp-1, clec-122, Y52B11A.19, mcm-3AP, gtnt-25, F16G10.9, tyr-5, oef-1, cdd-2, D2062.1, srv-11, srh-193, srg-38, srbc-57, ruvb-1, oxy-5, nlp-40, msp-65, his-70, dhhc-11,
comt-3, afd-1, acr-15, Y71G12B.25, Y60A9A.1, Y49E10.10, top-3B, rhgf-3, K06A4.7, H04M03.11, gtnt-13, C33H5.16, C17C3.1, ubc-6, lin-42, cht-4, aka-1, zhp-1, pqn-80, gba-1, F55B11.5, C33C12.7, snpn-1, T22F3.12, czw-1,
R04B5.1, F20D12.12, Y10G11A.1, best-2, ZK973.11, ZK973.1, T24H10.5, fbxa-55, Y37E3.17, T23E1.3, H31G24.1, twk-10, trd-1, srz-97, sptf-3, rocf-1, pstk-1, pqn-71, nfm-1, ncx-4, fbxa-15, dylt-2, dyf-13, clec-57, che-6,
cah-1, acr-12, Y66D12A.8, Y53C10A.15, Y17D7B.10, T05E7.4, spp-26, K01A2.6, K01A2.5, F58F9.3, F55H12.7, F22E12.1, C43G2.3, C39D10.8, C30G12.4, C25H3.3, C25H3.14, C07D10.6, Y60C6A.2, Y59E9AR.7, Y59E9AR.2, Y59E9AR.1, Y22D7AR.14, T01G1.4, C27H5.2,
pyc-1, fbp-1, eakr-3, vamp-7, str-230, spd-5, rad-54.L2, npp-6, H14A12.5, tbc-9, Y105C5A.15, F02E11.7, T05A8.8, wdr-31, bath-20, xpf-1, tars-1, nspa-3, nspa-1, kel-1, his-34, his-33, his-30, his-29, clec-93,
ZC412.8, H12D21.3, F56H6.2, tin-44, W04A8.2, W03F11.5, msp-51, mec-6, aakg-1, wah-1, str-96, rrf-2, rab-6.1, pgs-1, noca-1, mmcm-1, mdt-20, map-2, lin-46, lido-17, irld-39, ifc-2, hpa-1, eif-2Bgamma, arx-7,
T24A6.1, R186.8, R186.3, F48A9.2, C36C5.12, C04C3.4, adpr-1, Y1B5A.1, C36B7.4, nhr-226, nhr-115, msp-78, fbxb-3, W07G4.2, gpa-16, Y34D9A.8, K09E3.2, B0303.7, Y71F9B.13, R31.2, pod-1, ebp-2, K01D12.1, M70.1, C33C12.11,
hxk-3, F53E10.5, seld-1, W02D3.4, W02D3.13, xbx-4, unc-34, sys-1, str-12, sel-9, obr-1, hpo-39, gly-11, gcy-9, fubl-3, fbxa-153, chaf-1, Y37E11AM.3, W02D7.6, R05D7.3, M162.15, C28C12.1, C23H5.8, BE10.4, F23C8.7,
rec-1, msp-10, Y38H6C.8, Y37D8A.16, sws-1, msp-152, set-23, msp-56, kin-24, Y116A8A.6, Y116A8A.2, Y116A8A.150, K07F5.17, C09B9.7, srsx-6, pho-9, mmab-1, cul-3, Y61A9LA.7, tmem-258, nphp-2, mzt-1, enu-3.3, Y32B12B.4, unc-63,
lsy-22, dsl-3, str-172, srw-99, msp-55, lig-1, hmr-1, gln-6, erp-44.3, ctg-1, ceh-12, atl-1, ZK829.1, Y97E10C.1, Y73F8A.15, phkb-1, Y57G11C.5, Y47D3A.13, Y43H11AL.1, Y116A8C.25, T13F3.4, T08H10.3, K03H6.4, F22F7.7, F14F8.8,
F07C6.6, C30G7.3, C29A12.1, C12D5.10, C11E4.8, fbxo-11.2, math-1, bath-24, Y38E10A.1, Y39B6A.43, mom-1, lev-9, emb-4, ZK84.2, C50E10.2, wago-10, cwf-19L2, bath-13, VW02B12L.2, F58G1.3, parp-1, srh-212, nrde-2, R10E4.11, zig-9,
Y54G2A.73, shq-1, T21C12.4, sdc-2, mes-4, Y23H5A.8, C34H4.1, znf-598, par-1, nspa-10, his-8, his-7, his-4, his-3, vamp-8, uda-1, tbx-43, sto-4, sru-35, srg-23, samt-1, rae-1, ptr-9, pkd-2, nmat-2,
hum-8, gpa-13, fbxa-126, cdh-5, athp-2, aqp-3, Y69E1A.8, Y32B12B.2, Y32B12B.1, T26C11.2, T23G5.2, aprt-1, K07C5.13, F49F1.7, F28H6.6, agns-1, C44B12.6, C29F9.12, sna-1, msp-58, igeg-1, gla-3, dhs-3, alg-2, ZK354.9,
Y51F10.3, dock-11, C03B8.3, sars-2, T04B8.1, ric-4, his-48, epg-9, Y54G2A.19, tofu-1, ssp-36, msp-79, fbxb-69, col-170, Y50D7A.10, C24A3.1, B0001.7, cacn-1, pigl-1, F44E7.4, F28D9.4, C31C9.7, C16C8.10, swsn-1, enu-3.5,
cec-7, Y40H7A.4, tmem-189, swt-6, srx-93, sru-16, sqv-6, prdh-1, grl-20, egrh-2, cup-14, col-166, aqp-9, Y73E7A.1, Y48G8AL.15, Y45F10B.8, smvt-1, F46F5.13, F46B3.23, F28H7.3, F12D9.2, C10A4.13, C05C8.1, nhr-225, msp-19,
mpst-4, fbxa-192, F11G11.14, acs-16, msp-113, ZK354.6, C04C3.7, pgk-1, msp-81, hcp-4, abu-8, nssp-40, Y73B6BL.270, Y38A10A.7, F32E10.9, F32E10.8, snpc-3.1, Y49A3A.4, panl-2, msp-53, zhit-1, str-74, sru-9, pqn-79, pqn-76,
pals-30, msp-32, lpd-5, ins-33, ida-1, herc-1, gba-4, fust-1, exc-4, blos-7, Y73B6BL.14, T28B11.1, R05D7.7, F26F12.8, C10C6.7, C04E7.3, wago-5, rps-24, pif-1, daf-2, ZK1248.20, Y61A9LA.12, sru-45, ntl-11, ZK228.1,
C14A11.2, col-53, otpl-4, his-39, clec-20, rom-4, F22B3.7, slc-17.6, sas-1, prdx-3, slc-30A5, his-6, his-5, Y73F4A.1, F29G9.1, ztf-26, srxa-11, srh-132, srd-50, slc-9B.1, nspc-13, nspc-12, mpc-1, lin-65, lim-8,
klu-2, ifb-2, his-2, his-1, cyp-35A5, ced-1, btb-7, acly-2, ZK792.1, ZC328.8, Y71G12B.31, Y44A6D.5, spex-3, Y22D7AL.6, Y17D7B.4, T26G10.3, T24D8.6, R07E5.11, F42E8.1, F13E9.5, kola-5, fbxc-17, fbxc-15, eif-3.J, flp-13,
abu-7, abu-6, Y50D7A.13, F20B6.5, mlc-7, F46A8.7, C08F1.8, txt-4, idpp-16, col-169, col-167, ZK354.3, F09E5.8, egl-4, abu-15, M01A12.4, lmn-1, his-40, his-38, fbxb-98, cutl-17, cdk-11.2, bath-29, Y54F10AM.11, Y52B11A.10,
gtnt-47, F59E11.2, F56F11.4, idpp-13, pro-1, acdh-3, ZC262.7, Y50D7A.1, T07F10.5, K06A5.3, ZC317.7, Y48E1C.2, T01G5.7, B0454.6, pgl-3, hil-4, col-117, Y13C8A.1, Y106G6E.8, vps-39, abu-5, hrpu-1, uggt-2, srxa-13, srh-104,
srbc-38, snx-17, smu-2, sax-1, nspc-15, nhr-236, msp-40, ftn-1, col-155, col-154, clx-1, Y49F6B.8, gtnt-32, F48E8.3, F19H6.6, C33F10.8, psf-3, ZC190.8, T16D1.1, K08F11.1, epic-2, F14F9.6, pro-3, Y53C12A.8, Y53C12A.7,
Y46H3C.7, Y46H3C.5, his-42, Y49E10.30, spr-5, Y50D4A.1, T05C7.7, gcy-28, cerk-1, F31E3.6, F21D5.3, C14E2.3, C09E7.7, fre-1, col-168, Y53F4B.11, T13G4.7, set-25, Y66D12A.13, srh-19, Y105E8A.2, tpra-1, cdkl-1, Y50D4C.12, C54E4.12,
Y60A3A.8
